2-oxoglutarate-dependent dioxygenase activity
Schizosaccharomyces pombe, Gene Ontology annotations

Catalysis of the reaction: A + 2-oxoglutarate + O2 = B + succinate + CO2. This is an oxidation-reduction (redox) reaction in which hydrogen or electrons are transferred from 2-oxoglutarate and one other donor, and one atom of oxygen is incorporated into each donor.

Identifier: GO:0016706
Synonyms: 2-oxoglutarate dioxygenase activity; oxidoreductase activity, acting on paired donors, with incorporation or reduction of molecular oxygen, 2-oxoglutarate as one donor, and incorporation of one atom each of oxygen into both donors
Parent terms: is a oxidoreductase activity, acting on paired donors, with incorporation or reduction of molecular oxygen; is a dioxygenase activity
Child terms with annotated genes: sulfonate dioxygenase activity (1); peptidyl-proline dioxygenase activity (1); histone H3K4me/H3K4me2/H3K4me3 demethylase activity (2); oxidative RNA demethylase activity (1); histone H3K36 demethylase activity (3); alpha-ketoglutarate-dependent xanthine dioxygenase activity (1); peptidyl-lysine 3-dioxygenase activity (1); peptidyl-lysine 4-dioxygenase activity (1); histone H3K9me/H3K9me2 demethylase activity (2)
Aspect: molecular function
Evidence codes: IBA biological aspect of ancestor; IDA direct assay; IEA electronic annotation; ISS sequence or structural similarity

Genes annotated directly (6):
- isp7 (2-oxoglutarate-Fe(2+) oxygenase superfamily protein): enables, IBA
- jmj1 (histone demethylase Jmj1): enables, IBA
- ofd1 (2-oxoglutarate and Fe(2+) dioxygenase domain-containing protein 1): enables, IEA
- ofd2 (2-oxoglutarate-Fe(2+) oxygenase superfamily protein Ofd2): enables, IDA PMID:21949882; IDA (happens during cellular response to hypoxia; has input hta2) PMID:22235339; IDA (has input hta1) PMID:22235339; IBA
- SPBC460.04c: enables, IBA
- SPOM_SPCC1494.01 (Fe/ascorbate oxidoreductase family protein): enables, ISS

Further genes annotated to more specific terms (9):
abh1, epe1, jmj2, jmj3, jmj4, lid2, lsd1, lsd2, xan1
